Organism: Homo sapiens
Source: Gene Ontology annotations
Aspect: biological process
Evidence codes: ISS sequence or structural similarity

Genes annotated directly (1):
- LHX1 (LIM homeobox 1): involved in, ISS

GO term: cerebellar Purkinje cell-granule cell precursor cell signaling
Any process that mediates the transfer of information from Purkinje cells to granule cell precursors.
Identifier: GO:0021937
Parent terms: is a cell-cell signaling
